Organism: Dictyostelium discoideum
Source: Gene Ontology annotations
Aspect: molecular function
Evidence codes: IEA electronic annotation

Genes annotated directly (1):
- stt3 (dolichyl-diphosphooligosaccharide-protein glycotransferase): enables, IEA

Further genes annotated to more specific terms (1):
- ost3 (dolichyl-diphosphooligosaccharide-protein glycotransferase)

GO term: oligosaccharyl transferase activity
Catalysis of the transfer of a oligosaccharyl group to an acceptor molecule, typically another carbohydrate or a lipid.
Identifier: GO:0004576
Synonyms: oligosaccharide transferase activity
Parent terms: is a hexosyltransferase activity
Child terms with annotated genes: dolichyl-diphosphooligosaccharide-protein glycotransferase activity (2)
